# embryonic pericardial cell

Organism: Drosophila melanogaster
Source: FlyBase phenotype annotations (phenotypic class, or the anatomical structure affected)

Pericardial cell of the embryo.

Genes whose perturbation gives this phenotype (31):
- htl (heartless): htl<AB42> PMID:11714681; htl<AB42> PMID:15286786
- Sar1 (Secretion-associated Ras-related 1): Sar1<05712> PMID:16857902
- kuz (kuzbanian): kuz<R1-4> PMID:16713197
- S (Star): S<B0453> PMID:29869981
- robo2 (roundabout 2): robo2<X123> PMID:16888037
- stumps (stumps): stumps<09904b> PMID:11714681
- dpp (decapentaplegic): dpp<H46> PMID:15286786
- fzr (fizzy-related): fzr<ie28> (late embryonic stage) PMID:29898917
- Delta (delta): Delta<9P> PMID:21382367
- pnr (pannier): pnr<VX6> PMID:15286786; pnr<VX6> PMID:15733676; pnr<VX6> PMID:12756183; 2 more
- CycA (Cyclin A): CycA<C8LR1> PMID:12756185
- spi (spitz): spi<1> PMID:29869981
- pnt (pointed): pnt<S012309> PMID:12756183
- Hand (hand): Hand<ko> PMID:16467358
- raw (raw): raw<1> PMID:22114909
- wts (warts): wts<x1> PMID:26592338
- Ubx (Ultrabithorax): Ubx<9.22> PMID:12223408
- N (Notch): N<l1N-ts1> PMID:15286786
- spdo (sanpodo): spdo<G104> PMID:19906847
- Ggamma1 (G protein gamma subunit 1): Gγ1<k08017> PMID:16857902
- qm (quemao): qm<L14.4> PMID:16857902
- Galphao (G protein alpha subunit o): Gαo<unspecified> PMID:26994946
- sli (slit): sli<2> PMID:16888037
- betaggt-I (beta subunit of type I geranylgeranyl transferase): βggt-I<S-2554> PMID:16857902
- tin (tinman): tin<346> PMID:15286786
- LanB2 (Laminin B2): LanB2<knod> PMID:21387145
- Rca1 (Regulator of cyclin A1): Rca1<03300> PMID:12756185
- mam (mastermind): mam<S2-29> PMID:16713197
- numb (numb): numb<1> (ectopic) PMID:11020715; numb<2> (ectopic, embryonic stage 16) PMID:19906847; numb<2> (ectopic, embryonic stage 15) PMID:19906847
- wg (wingless): wg<l-17> PMID:15286786
- Hmgcr (HMG Coenzyme A reductase): Hmgcr<clb2>; Hmgcr<01152> PMID:16857902; Hmgcr<01152> (embryonic stage 17)

Identifier: FBbt:00005678
Parent terms: is a pericardial cell; is a trunk mesoderm derivative; part of presumptive embryonic/larval circulatory system
